# cellular bud neck contractile ring

Organism: Candida albicans SC5314
Source: Gene Ontology annotations
Aspect: cellular component
Evidence codes: IBA biological aspect of ancestor; IDA direct assay

A contractile ring, i.e. a cytoskeletal structure composed of actin filaments and myosin, that forms beneath the plasma membrane at the mother-bud neck in mitotic cells that divide by budding in preparation for completing cytokinesis. An example of this structure is found in Saccharomyces cerevisiae.

Genes annotated directly (7):
- BNI1 (formin): located in, IDA PMID:18923418
- BNR1 (Bnr1p): located in, IDA PMID:18923418
- INT1 (Int1p): is active in, IBA
- IQG1 (Iqg1p): located in, IDA PMID:18923418
- MLC1 (Mlc1p): located in, IDA PMID:15976451
- MYO1 (myosin 1): located in, IDA PMID:18923418
- RGA2 (Rga2p): located in, IDA PMID:17093060

Identifier: GO:0000142
Synonyms: neck ring
Parent terms: is a mitotic actomyosin contractile ring; part of cellular bud neck
